Organism: Caenorhabditis elegans
Source: Alliance of Genome Resources curated wild-type expression

Genes expressed here (71):
- alg-1 (Protein argonaute-1): (Nematoda Life Stage, in situ reporter) PMID:19627982
- alx-1 (Apoptosis-linked gene 2-interacting protein X 1): (Nematoda Life Stage, in situ reporter) PMID:16236769
- apr-1 (Adenomatous polyposis coli protein;Adenomatous polyposis coli protein-related protein 1): (Nematoda Life Stage, immunohistochemistry) PMID:10766743
- apx-1 (Anterior pharynx in excess protein 1;Delta-like protein;EGF-like domain-containing protein): (Nematoda Life Stage, in situ reporter) PMID:14960273
- atg-4.1 (Cysteine protease atg-4.1): (Nematoda Life Stage, in situ reporter) PMID:17244357
- bar-1 (Beta-catenin/armadillo-related protein 1): (Nematoda Life Stage, immunohistochemistry) PMID:9716532
- cdf-1 (Cation diffusion facilitator family protein 1;Zinc transporter 1): (Nematoda Life Stage, in situ reporter) PMID:12015965
- ceh-20 (Homeobox protein ceh-20): (Nematoda Life Stage, in situ reporter) PMID:17084835; (Nematoda Life Stage, in situ reporter) PMID:15750187; 1 more
- cki-1 (Cyclin-dependent kinase inhibitor 1): (Nematoda Life Stage, in situ reporter) PMID:17251264; (Nematoda Life Stage, in situ reporter) PMID:9716524
- cki-2 (Cyclin-dependent kinase inhibitor domain-containing protein): (Nematoda Life Stage, in situ reporter) PMID:19597327
- dab-1 (PID domain-containing protein): (Nematoda Life Stage, in situ reporter) PMID:14630941
- daf-12 (Nuclear hormone receptor HR3;Nuclear hormone receptor family member daf-12): (Nematoda Life Stage, in situ reporter) PMID:10859169
- ddb-1 (DNA damage-binding protein 1): (Nematoda Life Stage, in situ reporter) PMID:17145765
- dep-1 (Receptor-type tyrosine-protein phosphatase dep-1): (Nematoda Life Stage, in situ reporter) PMID:15901674
- dpl-1 (Transcription factor dpl-1): (Nematoda Life Stage, immunohistochemistry) PMID:11463372
- dpy-22 (Mediator of RNA polymerase II transcription subunit 12): (Nematoda Life Stage, in situ reporter) PMID:12441291
- dre-1 (F-box domain-containing protein;F-box protein dre-1): (Nematoda Life Stage, in situ reporter) PMID:17336909
- dsl-1 (Delta-like protein dsl-1): (Nematoda Life Stage, in situ reporter) PMID:14960273
- ect-2 (Protein ECT2): (Nematoda Life Stage, in situ reporter) PMID:16170304
- egl-17 (uncharacterized protein): (Nematoda Life Stage, in situ reporter) PMID:17511512; (Nematoda Life Stage, in situ reporter) PMID:12710960; 2 more
- egl-18 (Putative transcription factor egl-18): (Nematoda Life Stage, in situ reporter) PMID:12399309
- eor-1 (C2H2-type domain-containing protein;Zinc finger protein): (Nematoda Life Stage, in situ reporter) PMID:12130541
- eor-2 (EOR-2): (Nematoda Life Stage, in situ reporter) PMID:12130541
- eps-8 (SAM domain-containing protein;SH3 domain-containing protein): (Nematoda Life Stage, immunohistochemistry) PMID:16688213; (Nematoda Life Stage, in situ reporter) PMID:16688213
- evl-20 (ADP-ribosylation factor-like protein 2): (Nematoda Life Stage, in situ reporter) PMID:12015966
- gon-14 (HAT C-terminal dimerization domain-containing protein): (Nematoda Life Stage, in situ reporter) PMID:16322520
- lag-2 (Protein lag-2): (Nematoda Life Stage, in situ reporter) PMID:21596897; (Nematoda Life Stage, in situ reporter) PMID:14960273
- let-23 (Receptor tyrosine-protein kinase let-23;receptor protein-tyrosine kinase): (Nematoda Life Stage, immunohistochemistry) PMID:10359617; (Nematoda Life Stage, in situ reporter) PMID:8612272
- let-418 (Protein let-418): (Nematoda Life Stage, in situ reporter) PMID:11076750
- let-502 (Rho-associated protein kinase let-502): (Nematoda Life Stage, in situ reporter) PMID:22975323
- let-60 (Ras protein let-60): (Nematoda Life Stage, in situ reporter) PMID:9533963
- let-7 (ncRNA): (L3 larva Ce, in situ reporter) PMID:16217741
- let-765 (Protein strawberry notch homolog): (Nematoda Life Stage, in situ reporter) PMID:20230814
- lin-11 (Protein lin-11): (Nematoda Life Stage, in situ reporter) PMID:12736204
- lin-12 (lin-12/Notch intracellular domain): (Nematoda Life Stage, in situ reporter) PMID:8647389; (Nematoda Life Stage, in situ reporter) PMID:23305862; 1 more
- lin-14 (Protein lin-14): (Nematoda Life Stage, immunohistochemistry) PMID:2922060; (Nematoda Life Stage, immunohistochemistry) PMID:1916265
- lin-25 (Protein lin-25): (Nematoda Life Stage, immunohistochemistry) PMID:9806929
- lin-31 (Protein lin-31): (Nematoda Life Stage, immunohistochemistry) PMID:11102360; (Nematoda Life Stage, immunohistochemistry) PMID:9604932
- lin-35 (Retinoblastoma-like protein homolog lin-35): (Nematoda Life Stage, immunohistochemistry) PMID:9875852
- lin-36 (Protein lin-36): (Nematoda Life Stage, in situ reporter) PMID:10393123
- lin-39 (Homeobox protein lin-39): (Nematoda Life Stage, immunohistochemistry) PMID:9486792; (Nematoda Life Stage, immunohistochemistry) PMID:21708144; 3 more
- lin-4 (ncRNA): (Nematoda Life Stage, in situ reporter) PMID:16217741
- lin-53 (putative histone-binding protein lin-53): (Nematoda Life Stage, in situ reporter) PMID:9875852
- lip-1 (Dual specificity protein phosphatase lip-1): (Nematoda Life Stage, in situ reporter) PMID:11161219
- mir-84 (ncRNA): (Nematoda Life Stage, in situ reporter) PMID:15766527
- nhr-25 (Nuclear hormone receptor family member nhr-25): (Nematoda Life Stage, in situ reporter) PMID:15314147
- osm-11 (Notch ligand osm-11): (Nematoda Life Stage, immunohistochemistry) PMID:18700817; (Nematoda Life Stage, in situ reporter) PMID:18700817
- pak-1 (Serine/threonine-protein kinase pak-1): (Nematoda Life Stage, in situ reporter) PMID:23019370
- plx-1 (Sema domain-containing protein): (Nematoda Life Stage, in situ reporter) PMID:11959816; (Nematoda Life Stage, in situ reporter) PMID:15936335
- pry-1 (Axin-like protein pry-1): (Nematoda Life Stage, in situ reporter) PMID:12023307
- puf-8 (PUM-HD domain-containing protein): (Nematoda Life Stage, in situ reporter) PMID:16908630
- ref-2 (Zinc finger transcription factor ref-2): (Nematoda Life Stage, immunohistochemistry) PMID:12091304
- sel-1 (S5 DRBM domain-containing protein): (Nematoda Life Stage, immunohistochemistry) PMID:9043078
- sel-2 (Putative neurobeachin homolog): (Nematoda Life Stage, in situ reporter) PMID:17215302
- sel-8 (Protein lag-3): (Nematoda Life Stage, in situ reporter) PMID:10884418
- sem-4 (Spalt-like protein sem-4): (Nematoda Life Stage, in situ reporter) PMID:10926783
- sem-5 (Sex muscle abnormal protein 5): (Nematoda Life Stage, in situ reporter) PMID:16495308
- set-1 (Histone-lysine N-methyltransferase set-1;SET domain-containing protein): (Nematoda Life Stage, in situ reporter) PMID:12119097
- set-16 (PHD-type domain-containing protein): (Nematoda Life Stage, in situ reporter) PMID:20188723
- set-2 (Histone-lysine N-methyltransferase set-2): (Nematoda Life Stage, in situ reporter) PMID:20188723; (Nematoda Life Stage, in situ reporter) PMID:17967446
- smo-1 (Small ubiquitin-related modifier): (Nematoda Life Stage, in situ reporter) PMID:15466489
- smp-1 (Sema domain-containing protein;Semaphorin-1A): (Nematoda Life Stage, in situ reporter) PMID:15936335
- sop-3 (Mediator complex subunit 1;Mediator of RNA polymerase II transcription subunit 1.1): (Nematoda Life Stage, in situ reporter) PMID:11171401
- sur-2 (Mediator of RNA polymerase II transcription subunit 23): (Nematoda Life Stage, in situ reporter) PMID:7557379
- sur-5 (Acetoacetyl-CoA synthetase): (Nematoda Life Stage, in situ reporter) PMID:9671465
- syg-2 (Nephrin;Synaptogenesis protein syg-2): (Nematoda Life Stage, in situ reporter) PMID:15035988
- trr-1 (Transcription-associated protein 1): (Nematoda Life Stage, immunohistochemistry) PMID:15068795
- unc-62 (Homeobox protein unc-62): (Nematoda Life Stage, in situ reporter) PMID:17244357; (Nematoda Life Stage, in situ reporter) PMID:19643105
- vav-1 (Protein vav;Protein vav-1): (Nematoda Life Stage, in situ reporter) PMID:16239437
- vrk-1 (Serine/threonine-protein kinase VRK1): (Nematoda Life Stage, in situ reporter) PMID:19679119
- wdr-5.1 (WD repeat-containing protein wdr-5.1): (Nematoda Life Stage, in situ reporter) PMID:17967446

Structure: P6.p hermaphrodite
Identifier: WBbt:0008125
Parent terms: is a P6.p; is a vulval precursor cell
